root procambium, root meristem (part 1 of 2)
Oryza sativa, Plant Cell Marker DataBase

Plant Ontology: PO:0006307
Tissue: root meristem

Markers, scrna-seq evidence (2240):
LOC_Os01g01060, LOC_Os01g01080, LOC_Os01g01295, LOC_Os01g01450, LOC_Os01g01620, LOC_Os01g01660, LOC_Os01g01700, LOC_Os01g02020, LOC_Os01g02090, LOC_Os01g02200, LOC_Os01g02290, LOC_Os01g02300, LOC_Os01g02920, LOC_Os01g02930, LOC_Os01g03070, LOC_Os01g03330, LOC_Os01g03340, LOC_Os01g03390, LOC_Os01g03520, LOC_Os01g03740, LOC_Os01g03750, LOC_Os01g03890, LOC_Os01g03914, LOC_Os01g03940, LOC_Os01g03980,
LOC_Os01g04020, LOC_Os01g04190, LOC_Os01g04330, LOC_Os01g04350, LOC_Os01g04800, LOC_Os01g04814, LOC_Os01g04930, LOC_Os01g04950, LOC_Os01g05064, LOC_Os01g05090, LOC_Os01g05490, LOC_Os01g05500, LOC_Os01g05610, LOC_Os01g05630, LOC_Os01g05650, LOC_Os01g05790, LOC_Os01g05960, LOC_Os01g06600, LOC_Os01g06640, LOC_Os01g07070, LOC_Os01g07310, LOC_Os01g07390, LOC_Os01g07530, LOC_Os01g07970, LOC_Os01g08270,
LOC_Os01g08380, LOC_Os01g08400, LOC_Os01g08430, LOC_Os01g08670, LOC_Os01g09000, LOC_Os01g09030, LOC_Os01g09080, LOC_Os01g09220, LOC_Os01g09570, LOC_Os01g10250, LOC_Os01g10440, LOC_Os01g10840, LOC_Os01g10950, LOC_Os01g11230, LOC_Os01g11414, LOC_Os01g11600, LOC_Os01g12000, LOC_Os01g12100, LOC_Os01g12200, LOC_Os01g12430, LOC_Os01g12650, LOC_Os01g12690, LOC_Os01g12730, LOC_Os01g12800, LOC_Os01g12880,
LOC_Os01g13030, LOC_Os01g13370, LOC_Os01g13770, LOC_Os01g13950, LOC_Os01g14440, LOC_Os01g14670, LOC_Os01g15310, LOC_Os01g15320, LOC_Os01g15470, LOC_Os01g15630, LOC_Os01g15970, LOC_Os01g16000, LOC_Os01g16152, LOC_Os01g16190, LOC_Os01g16330, LOC_Os01g16430, LOC_Os01g16930, LOC_Os01g16970, LOC_Os01g17330, LOC_Os01g18080, LOC_Os01g18120, LOC_Os01g18170, LOC_Os01g19820, LOC_Os01g19840, LOC_Os01g19940,
LOC_Os01g20030, LOC_Os01g20780, LOC_Os01g21160, LOC_Os01g21440, LOC_Os01g22230, LOC_Os01g22249, LOC_Os01g22370, LOC_Os01g22520, LOC_Os01g22630, LOC_Os01g22990, LOC_Os01g23620, LOC_Os01g23640, LOC_Os01g24070, LOC_Os01g25320, LOC_Os01g25540, LOC_Os01g25560, LOC_Os01g27150, LOC_Os01g27590, LOC_Os01g27750, LOC_Os01g28989, LOC_Os01g31360, LOC_Os01g31690, LOC_Os01g32080, LOC_Os01g32300, LOC_Os01g32380,
LOC_Os01g32750, LOC_Os01g32780, LOC_Os01g33000, LOC_Os01g33020, LOC_Os01g34700, LOC_Os01g36790, LOC_Os01g37350, LOC_Os01g37832, LOC_Os01g37960, LOC_Os01g38480, LOC_Os01g38530, LOC_Os01g38580, LOC_Os01g38620, LOC_Os01g38660, LOC_Os01g38980, LOC_Os01g39000, LOC_Os01g40050, LOC_Os01g40094, LOC_Os01g40280, LOC_Os01g40330, LOC_Os01g40690, LOC_Os01g40860, LOC_Os01g41120, LOC_Os01g41900, LOC_Os01g42010,
LOC_Os01g42030, LOC_Os01g42380, LOC_Os01g42410, LOC_Os01g42430, LOC_Os01g42650, LOC_Os01g43080, LOC_Os01g43420, LOC_Os01g43680, LOC_Os01g43895, LOC_Os01g44210, LOC_Os01g45250, LOC_Os01g45274, LOC_Os01g45700, LOC_Os01g45720, LOC_Os01g45730, LOC_Os01g46080, LOC_Os01g46380, LOC_Os01g46400, LOC_Os01g46600, LOC_Os01g46610, LOC_Os01g47262, LOC_Os01g47490, LOC_Os01g47780, LOC_Os01g48390, LOC_Os01g48440,
LOC_Os01g49690, LOC_Os01g49720, LOC_Os01g50040, LOC_Os01g50440, LOC_Os01g50700, LOC_Os01g50820, LOC_Os01g50870, LOC_Os01g51010, LOC_Os01g51120, LOC_Os01g51200, LOC_Os01g51410, LOC_Os01g51870, LOC_Os01g51890, LOC_Os01g52390, LOC_Os01g53079, LOC_Os01g53420, LOC_Os01g54190, LOC_Os01g54400, LOC_Os01g54540, LOC_Os01g54560, LOC_Os01g54600, LOC_Os01g54670, LOC_Os01g54700, LOC_Os01g54860, LOC_Os01g54870,
LOC_Os01g54920, LOC_Os01g54960, LOC_Os01g55110, LOC_Os01g55240, LOC_Os01g55270, LOC_Os01g55340, LOC_Os01g55540, LOC_Os01g55730, LOC_Os01g55770, LOC_Os01g55799, LOC_Os01g55830, LOC_Os01g55870, LOC_Os01g56140, LOC_Os01g56600, LOC_Os01g56690, LOC_Os01g57210, LOC_Os01g57570, LOC_Os01g57730, LOC_Os01g57840, LOC_Os01g57854, LOC_Os01g57960, LOC_Os01g57968, LOC_Os01g58000, LOC_Os01g58039, LOC_Os01g58114,
LOC_Os01g58290, LOC_Os01g59130, LOC_Os01g59440, LOC_Os01g59500, LOC_Os01g59600, LOC_Os01g59690, LOC_Os01g59790, LOC_Os01g59930, LOC_Os01g60190, LOC_Os01g60309, LOC_Os01g60440, LOC_Os01g60640, LOC_Os01g60790, LOC_Os01g60860, LOC_Os01g61030, LOC_Os01g61060, LOC_Os01g61400, LOC_Os01g61440, LOC_Os01g61500, LOC_Os01g61640, LOC_Os01g61680, LOC_Os01g62070, LOC_Os01g62420, LOC_Os01g62620, LOC_Os01g62810,
LOC_Os01g62850, LOC_Os01g62870, LOC_Os01g62880, LOC_Os01g63854, LOC_Os01g63890, LOC_Os01g63980, LOC_Os01g64110, LOC_Os01g64280, LOC_Os01g64450, LOC_Os01g64520, LOC_Os01g64540, LOC_Os01g64630, LOC_Os01g64650, LOC_Os01g65090, LOC_Os01g65370, LOC_Os01g65670, LOC_Os01g65690, LOC_Os01g65890, LOC_Os01g66150, LOC_Os01g66200, LOC_Os01g66240, LOC_Os01g66280, LOC_Os01g66544, LOC_Os01g66960, LOC_Os01g66990,
LOC_Os01g67850, LOC_Os01g67860, LOC_Os01g67920, LOC_Os01g68040, LOC_Os01g68060, LOC_Os01g68589, LOC_Os01g68650, LOC_Os01g68770, LOC_Os01g69870, LOC_Os01g69910, LOC_Os01g69920, LOC_Os01g69950, LOC_Os01g70020, LOC_Os01g70130, LOC_Os01g70140, LOC_Os01g70190, LOC_Os01g70200, LOC_Os01g70790, LOC_Os01g70800, LOC_Os01g70980, LOC_Os01g71010, LOC_Os01g71770, LOC_Os01g72000, LOC_Os01g72009, LOC_Os01g72330,
LOC_Os01g72430, LOC_Os01g72460, LOC_Os01g72530, LOC_Os01g72600, LOC_Os01g72610, LOC_Os01g72690, LOC_Os01g72790, LOC_Os01g72860, LOC_Os01g72900, LOC_Os01g72960, LOC_Os01g73200, LOC_Os01g73230, LOC_Os01g73300, LOC_Os01g73570, LOC_Os01g73880, LOC_Os01g73940, LOC_Os01g73970, LOC_Os01g73990, LOC_Os01g74040, LOC_Os01g74200, LOC_Os01g74350, LOC_Os01g74650, LOC_Os02g01360, LOC_Os02g02270, LOC_Os02g02340,
LOC_Os02g02480, LOC_Os02g02510, LOC_Os02g02600, LOC_Os02g02700, LOC_Os02g02780, LOC_Os02g02890, LOC_Os02g02940, LOC_Os02g03100, LOC_Os02g03110, LOC_Os02g03130, LOC_Os02g03260, LOC_Os02g03280, LOC_Os02g03410, LOC_Os02g03470, LOC_Os02g03560, LOC_Os02g03580, LOC_Os02g03700, LOC_Os02g03860, LOC_Os02g04120, LOC_Os02g04130, LOC_Os02g04340, LOC_Os02g04520, LOC_Os02g05480, LOC_Os02g05630, LOC_Os02g05930,
LOC_Os02g05980, LOC_Os02g06480, LOC_Os02g06520, LOC_Os02g06890, LOC_Os02g06910, LOC_Os02g07160, LOC_Os02g07410, LOC_Os02g07680, LOC_Os02g07840, LOC_Os02g07910, LOC_Os02g07980, LOC_Os02g08090, LOC_Os02g08100, LOC_Os02g08364, LOC_Os02g08544, LOC_Os02g09359, LOC_Os02g09830, LOC_Os02g09980, LOC_Os02g09990, LOC_Os02g10200, LOC_Os02g10290, LOC_Os02g10310, LOC_Os02g10480, LOC_Os02g10500, LOC_Os02g10720,
LOC_Os02g11859, LOC_Os02g11870, LOC_Os02g12480, LOC_Os02g12560, LOC_Os02g12580, LOC_Os02g12810, LOC_Os02g13100, LOC_Os02g13650, LOC_Os02g13960, LOC_Os02g13990, LOC_Os02g14480, LOC_Os02g15230, LOC_Os02g16000, LOC_Os02g16040, LOC_Os02g16500, LOC_Os02g16620, LOC_Os02g16630, LOC_Os02g16680, LOC_Os02g16909, LOC_Os02g17870, LOC_Os02g18380, LOC_Os02g18390, LOC_Os02g18830, LOC_Os02g19510, LOC_Os02g19820,
LOC_Os02g20170, LOC_Os02g21250, LOC_Os02g21269, LOC_Os02g21280, LOC_Os02g21890, LOC_Os02g21920, LOC_Os02g21970, LOC_Os02g22380, LOC_Os02g23823, LOC_Os02g24614, LOC_Os02g24642, LOC_Os02g25624, LOC_Os02g25780, LOC_Os02g25900, LOC_Os02g26430, LOC_Os02g26670, LOC_Os02g26770, LOC_Os02g26794, LOC_Os02g26810, LOC_Os02g26984, LOC_Os02g27030, LOC_Os02g27220, LOC_Os02g28170, LOC_Os02g29550, LOC_Os02g30180,
LOC_Os02g30210, LOC_Os02g30320, LOC_Os02g30624, LOC_Os02g30810, LOC_Os02g30900, LOC_Os02g31030, LOC_Os02g31100, LOC_Os02g31867, LOC_Os02g32140, LOC_Os02g32250, LOC_Os02g32420, LOC_Os02g32750, LOC_Os02g32814, LOC_Os02g33070, LOC_Os02g33080, LOC_Os02g33450, LOC_Os02g33550, LOC_Os02g33710, LOC_Os02g33770, LOC_Os02g33820, LOC_Os02g34510, LOC_Os02g34560, LOC_Os02g35490, LOC_Os02g35770, LOC_Os02g35890,
LOC_Os02g35950, LOC_Os02g36530, LOC_Os02g36870, LOC_Os02g36974, LOC_Os02g37180, LOC_Os02g37430, LOC_Os02g37470, LOC_Os02g37830, LOC_Os02g37862, LOC_Os02g38130, LOC_Os02g38300, LOC_Os02g38440, LOC_Os02g38920, LOC_Os02g38980, LOC_Os02g39010, LOC_Os02g39030, LOC_Os02g39400, LOC_Os02g39530, LOC_Os02g39560, LOC_Os02g39570, LOC_Os02g39580, LOC_Os02g40664, LOC_Os02g40700, LOC_Os02g40880, LOC_Os02g41500,
LOC_Os02g41510, LOC_Os02g41590, LOC_Os02g41630, LOC_Os02g41650, LOC_Os02g41670, LOC_Os02g41680, LOC_Os02g41954, LOC_Os02g42020, LOC_Os02g42314, LOC_Os02g42374, LOC_Os02g42520, LOC_Os02g42690, LOC_Os02g42990, LOC_Os02g43519, LOC_Os02g43600, LOC_Os02g43700, LOC_Os02g43760, LOC_Os02g43770, LOC_Os02g43790, LOC_Os02g43850, LOC_Os02g44500, LOC_Os02g44520, LOC_Os02g44630, LOC_Os02g44820, LOC_Os02g44880,
LOC_Os02g44940, LOC_Os02g44990, LOC_Os02g45200, LOC_Os02g45660, LOC_Os02g45710, LOC_Os02g45780, LOC_Os02g45930, LOC_Os02g46380, LOC_Os02g46420, LOC_Os02g46480, LOC_Os02g46500, LOC_Os02g46510, LOC_Os02g46640, LOC_Os02g46830, LOC_Os02g46850, LOC_Os02g46962, LOC_Os02g47010, LOC_Os02g47110, LOC_Os02g47190, LOC_Os02g47350, LOC_Os02g47450, LOC_Os02g47570, LOC_Os02g47840, LOC_Os02g48010, LOC_Os02g48080,
LOC_Os02g48210, LOC_Os02g48560, LOC_Os02g48610, LOC_Os02g48630, LOC_Os02g48860, LOC_Os02g48964, LOC_Os02g48980, LOC_Os02g49230, LOC_Os02g49320, LOC_Os02g49332, LOC_Os02g49590, LOC_Os02g50200, LOC_Os02g50230, LOC_Os02g50240, LOC_Os02g50350, LOC_Os02g50374, LOC_Os02g50460, LOC_Os02g50490, LOC_Os02g50840, LOC_Os02g50845, LOC_Os02g50970, LOC_Os02g51140, LOC_Os02g51150, LOC_Os02g51410, LOC_Os02g51414,
LOC_Os02g51500, LOC_Os02g51740, LOC_Os02g51790, LOC_Os02g52150, LOC_Os02g52290, LOC_Os02g52340, LOC_Os02g52560, LOC_Os02g52770, LOC_Os02g52860, LOC_Os02g53180, LOC_Os02g53330, LOC_Os02g54080, LOC_Os02g54160, LOC_Os02g54340, LOC_Os02g54470, LOC_Os02g54510, LOC_Os02g54700, LOC_Os02g54820, LOC_Os02g54990, LOC_Os02g55140, LOC_Os02g55560, LOC_Os02g55600, LOC_Os02g55640, LOC_Os02g55970, LOC_Os02g55980,
LOC_Os02g56014, LOC_Os02g56140, LOC_Os02g56250, LOC_Os02g56310, LOC_Os02g56460, LOC_Os02g56530, LOC_Os02g56550, LOC_Os02g56810, LOC_Os02g57390, LOC_Os02g57410, LOC_Os02g57420, LOC_Os02g57430, LOC_Os02g57540, LOC_Os02g57600, LOC_Os02g57810, LOC_Os02g58010, LOC_Os02g58440, LOC_Os02g58560, LOC_Os03g01910, LOC_Os03g01990, LOC_Os03g02040, LOC_Os03g02070, LOC_Os03g02330, LOC_Os03g02390, LOC_Os03g02730,
LOC_Os03g02780, LOC_Os03g02960, LOC_Os03g03164, LOC_Os03g03290, LOC_Os03g03334, LOC_Os03g03360, LOC_Os03g03370, LOC_Os03g03410, LOC_Os03g03500, LOC_Os03g03610, LOC_Os03g03640, LOC_Os03g03890, LOC_Os03g03920, LOC_Os03g04020, LOC_Os03g04110, LOC_Os03g04410, LOC_Os03g04600, LOC_Os03g04870, LOC_Os03g04930, LOC_Os03g05160, LOC_Os03g05290, LOC_Os03g05520, LOC_Os03g05730, LOC_Os03g05740, LOC_Os03g06480,
LOC_Os03g06570, LOC_Os03g06620, LOC_Os03g07170, LOC_Os03g07300, LOC_Os03g07360, LOC_Os03g07380, LOC_Os03g07430, LOC_Os03g07570, LOC_Os03g08250, LOC_Os03g08330, LOC_Os03g08490, LOC_Os03g08500, LOC_Os03g08630, LOC_Os03g08834, LOC_Os03g09045, LOC_Os03g09210, LOC_Os03g09220, LOC_Os03g09250, LOC_Os03g09290, LOC_Os03g09900, LOC_Os03g10060, LOC_Os03g10200, LOC_Os03g10320, LOC_Os03g10370, LOC_Os03g10510,
LOC_Os03g10620, LOC_Os03g10860, LOC_Os03g10890, LOC_Os03g11100, LOC_Os03g11330, LOC_Os03g11410, LOC_Os03g11550, LOC_Os03g11900, LOC_Os03g12020, LOC_Os03g12230, LOC_Os03g12890, LOC_Os03g13170, LOC_Os03g13520, LOC_Os03g13590, LOC_Os03g13840, LOC_Os03g14170, LOC_Os03g14730, LOC_Os03g14800, LOC_Os03g14880, LOC_Os03g14990, LOC_Os03g15050, LOC_Os03g15080, LOC_Os03g15410, LOC_Os03g15460, LOC_Os03g15720,
LOC_Os03g15730, LOC_Os03g16060, LOC_Os03g16140, LOC_Os03g16150, LOC_Os03g16350, LOC_Os03g16470, LOC_Os03g16480, LOC_Os03g16690, LOC_Os03g16860, LOC_Os03g16980, LOC_Os03g17470, LOC_Os03g17990, LOC_Os03g18150, LOC_Os03g18600, LOC_Os03g18740, LOC_Os03g18850, LOC_Os03g19010, LOC_Os03g19680, LOC_Os03g19870, LOC_Os03g19890, LOC_Os03g20120, LOC_Os03g20310, LOC_Os03g20530, LOC_Os03g20670, LOC_Os03g20760,
LOC_Os03g20949, LOC_Os03g21550, LOC_Os03g21640, LOC_Os03g21690, LOC_Os03g21720, LOC_Os03g21950, LOC_Os03g22140, LOC_Os03g22370, LOC_Os03g22490, LOC_Os03g22790, LOC_Os03g22810, LOC_Os03g22820, LOC_Os03g22950, LOC_Os03g23010, LOC_Os03g24100, LOC_Os03g24184, LOC_Os03g24580, LOC_Os03g24600, LOC_Os03g25270, LOC_Os03g25400, LOC_Os03g25720, LOC_Os03g25750, LOC_Os03g25790, LOC_Os03g26820, LOC_Os03g27010,
LOC_Os03g27290, LOC_Os03g27820, LOC_Os03g28080, LOC_Os03g29180, LOC_Os03g29350, LOC_Os03g29410, LOC_Os03g29460, LOC_Os03g29680, LOC_Os03g29980, LOC_Os03g30130, LOC_Os03g30430, LOC_Os03g31090, LOC_Os03g31230, LOC_Os03g31679, LOC_Os03g32270, LOC_Os03g32314, LOC_Os03g32580, LOC_Os03g33590, LOC_Os03g35600, LOC_Os03g36750, LOC_Os03g36930, LOC_Os03g37490, LOC_Os03g37864, LOC_Os03g37984, LOC_Os03g38520,
LOC_Os03g38790, LOC_Os03g39710, LOC_Os03g40270, LOC_Os03g40670, LOC_Os03g41419, LOC_Os03g42110, LOC_Os03g43410, LOC_Os03g43590, LOC_Os03g43650, LOC_Os03g44450, LOC_Os03g44900, LOC_Os03g45220, LOC_Os03g45390, LOC_Os03g45619, LOC_Os03g45730, LOC_Os03g46200, LOC_Os03g46340, LOC_Os03g46650, LOC_Os03g46660, LOC_Os03g46681, LOC_Os03g47034, LOC_Os03g47740, LOC_Os03g47770, LOC_Os03g47960, LOC_Os03g48060,
LOC_Os03g48080, LOC_Os03g48430, LOC_Os03g48480, LOC_Os03g48540, LOC_Os03g48626, LOC_Os03g48930, LOC_Os03g49180, LOC_Os03g49230, LOC_Os03g49380, LOC_Os03g49600, LOC_Os03g49710, LOC_Os03g50160, LOC_Os03g50290, LOC_Os03g50510, LOC_Os03g50970, LOC_Os03g51080, LOC_Os03g51640, LOC_Os03g51950, LOC_Os03g52340, LOC_Os03g52370, LOC_Os03g52380, LOC_Os03g52390, LOC_Os03g52450, LOC_Os03g52690, LOC_Os03g52840,
LOC_Os03g52860, LOC_Os03g52880, LOC_Os03g52910, LOC_Os03g53070, LOC_Os03g53110, LOC_Os03g53150, LOC_Os03g53200, LOC_Os03g53250, LOC_Os03g53270, LOC_Os03g53310, LOC_Os03g53340, LOC_Os03g53400, LOC_Os03g53700, LOC_Os03g53800, LOC_Os03g53845, LOC_Os03g53960, LOC_Os03g54050, LOC_Os03g54890, LOC_Os03g54920, LOC_Os03g54970, LOC_Os03g54980, LOC_Os03g55540, LOC_Os03g55704, LOC_Os03g55720, LOC_Os03g55820,
LOC_Os03g55850, LOC_Os03g55980, LOC_Os03g55990, LOC_Os03g56190, LOC_Os03g56310, LOC_Os03g56330, LOC_Os03g56580, LOC_Os03g56790, LOC_Os03g56860, LOC_Os03g57140, LOC_Os03g57210, LOC_Os03g57340, LOC_Os03g57349, LOC_Os03g57460, LOC_Os03g57520, LOC_Os03g57790, LOC_Os03g57890, LOC_Os03g58040, LOC_Os03g58110, LOC_Os03g58130, LOC_Os03g58170, LOC_Os03g58580, LOC_Os03g58590, LOC_Os03g58630, LOC_Os03g58890,
LOC_Os03g58980, LOC_Os03g59170, LOC_Os03g59180, LOC_Os03g59360, LOC_Os03g59390, LOC_Os03g59720, LOC_Os03g59740, LOC_Os03g60090, LOC_Os03g60120, LOC_Os03g60150, LOC_Os03g60260, LOC_Os03g60530, LOC_Os03g60560, LOC_Os03g60570, LOC_Os03g60580, LOC_Os03g60850, LOC_Os03g60870, LOC_Os03g60880, LOC_Os03g61060, LOC_Os03g61150, LOC_Os03g61240, LOC_Os03g61360, LOC_Os03g61640, LOC_Os03g61960, LOC_Os03g61990,
LOC_Os03g62430, LOC_Os03g62620, LOC_Os03g62750, LOC_Os03g62790, LOC_Os03g63140, LOC_Os03g63270, LOC_Os03g63860, LOC_Os03g64260, LOC_Os03g64320, LOC_Os03g64360, LOC_Os04g01300, LOC_Os04g01570, LOC_Os04g01950, LOC_Os04g01980, LOC_Os04g02050, LOC_Os04g02530, LOC_Os04g05080, LOC_Os04g06520, LOC_Os04g08350, LOC_Os04g08740, LOC_Os04g09570, LOC_Os04g10350, LOC_Os04g10400, LOC_Os04g12970, LOC_Os04g15690,
LOC_Os04g16450, LOC_Os04g16734, LOC_Os04g16764, LOC_Os04g16830, LOC_Os04g16866, LOC_Os04g16874, LOC_Os04g17100, LOC_Os04g17479, LOC_Os04g20230, LOC_Os04g23580, LOC_Os04g28850, LOC_Os04g30420, LOC_Os04g31030, LOC_Os04g31924, LOC_Os04g32030, LOC_Os04g32550, LOC_Os04g32590, LOC_Os04g32660, LOC_Os04g32970, LOC_Os04g32980, LOC_Os04g33240, LOC_Os04g33390, LOC_Os04g33440, LOC_Os04g33480, LOC_Os04g33830,
LOC_Os04g34050, LOC_Os04g34100, LOC_Os04g34140, LOC_Os04g34170, LOC_Os04g35090, LOC_Os04g35130, LOC_Os04g35220, LOC_Os04g35240, LOC_Os04g35534, LOC_Os04g35540, LOC_Os04g35560, LOC_Os04g35700, LOC_Os04g35890, LOC_Os04g36040, LOC_Os04g36050, LOC_Os04g36810, LOC_Os04g37480, LOC_Os04g37490, LOC_Os04g37740, LOC_Os04g37770, LOC_Os04g37904, LOC_Os04g38390, LOC_Os04g38480, LOC_Os04g38750, LOC_Os04g38870,
LOC_Os04g38900, LOC_Os04g39040, LOC_Os04g39440, LOC_Os04g39540, LOC_Os04g39700, LOC_Os04g39980, LOC_Os04g40310, LOC_Os04g40630, LOC_Os04g40670, LOC_Os04g40874, LOC_Os04g40950, LOC_Os04g40990, LOC_Os04g41030, LOC_Os04g41100, LOC_Os04g41160, LOC_Os04g41500, LOC_Os04g41820, LOC_Os04g42000, LOC_Os04g42320, LOC_Os04g43310, LOC_Os04g43820, LOC_Os04g44300, LOC_Os04g44320, LOC_Os04g44500, LOC_Os04g44510,
LOC_Os04g44530, LOC_Os04g44590, LOC_Os04g44600, LOC_Os04g44650, LOC_Os04g44830, LOC_Os04g44900, LOC_Os04g44910, LOC_Os04g45070, LOC_Os04g45090, LOC_Os04g45130, LOC_Os04g45280, LOC_Os04g45370, LOC_Os04g45470, LOC_Os04g45900, LOC_Os04g45910, LOC_Os04g45920, LOC_Os04g45930, LOC_Os04g45970, LOC_Os04g46020, LOC_Os04g46160, LOC_Os04g46620, LOC_Os04g47120, LOC_Os04g47220, LOC_Os04g47310, LOC_Os04g47420,
LOC_Os04g48380, LOC_Os04g48840, LOC_Os04g49370, LOC_Os04g49550, LOC_Os04g49570, LOC_Os04g49680, LOC_Os04g49980, LOC_Os04g50864, LOC_Os04g50970, LOC_Os04g51060, LOC_Os04g51270, LOC_Os04g51560, LOC_Os04g51580, LOC_Os04g51610, LOC_Os04g51630, LOC_Os04g51690, LOC_Os04g51780, LOC_Os04g51809, LOC_Os04g51960, LOC_Os04g52130, LOC_Os04g52260, LOC_Os04g52300, LOC_Os04g52440, LOC_Os04g52450, LOC_Os04g52460,
LOC_Os04g52500, LOC_Os04g52504, LOC_Os04g52840, LOC_Os04g53190, LOC_Os04g53210, LOC_Os04g53240, LOC_Os04g54430, LOC_Os04g54810, LOC_Os04g54830, LOC_Os04g54870, LOC_Os04g55159, LOC_Os04g55410, LOC_Os04g55510, LOC_Os04g55520, LOC_Os04g55640, LOC_Os04g55650, LOC_Os04g55720, LOC_Os04g55920, LOC_Os04g55940, LOC_Os04g56030, LOC_Os04g56040, LOC_Os04g56100, LOC_Os04g56160, LOC_Os04g56450, LOC_Os04g56470,
LOC_Os04g56620, LOC_Os04g56646, LOC_Os04g56730, LOC_Os04g57210, LOC_Os04g57220, LOC_Os04g57300, LOC_Os04g57370, LOC_Os04g57810, LOC_Os04g57850, LOC_Os04g58190, LOC_Os04g58280, LOC_Os04g58730, LOC_Os04g58800, LOC_Os04g58810, LOC_Os04g58860, LOC_Os04g58890, LOC_Os04g58970, LOC_Os04g59040, LOC_Os04g59150, LOC_Os04g59190, LOC_Os04g59494, LOC_Os05g01030, LOC_Os05g01050, LOC_Os05g01110, LOC_Os05g01250,
LOC_Os05g01280, LOC_Os05g01380, LOC_Os05g01444, LOC_Os05g01460, LOC_Os05g01710, LOC_Os05g01994, LOC_Os05g02020, LOC_Os05g02060, LOC_Os05g02140, LOC_Os05g02200, LOC_Os05g02250, LOC_Os05g02310, LOC_Os05g02890, LOC_Os05g02990, LOC_Os05g03030, LOC_Os05g03040, LOC_Os05g03150, LOC_Os05g03190, LOC_Os05g03430, LOC_Os05g03480, LOC_Os05g03530, LOC_Os05g03550, LOC_Os05g03740, LOC_Os05g03780, LOC_Os05g04370,
LOC_Os05g04380, LOC_Os05g04490, LOC_Os05g04510, LOC_Os05g04520, LOC_Os05g04620, LOC_Os05g04630, LOC_Os05g05310, LOC_Os05g05700, LOC_Os05g05710, LOC_Os05g06310, LOC_Os05g06500, LOC_Os05g07090, LOC_Os05g07300, LOC_Os05g07700, LOC_Os05g08420, LOC_Os05g08600, LOC_Os05g08830, LOC_Os05g08900, LOC_Os05g08960, LOC_Os05g08980, LOC_Os05g09500, LOC_Os05g09580, LOC_Os05g09740, LOC_Os05g10210, LOC_Os05g10740
